atrioventricular valve morphogenesis (GO:0003181)
Rattus norvegicus, miEAA, GO Annotations indirect mature

microRNAs (13):
rno-miR-1-3p, rno-miR-130a-3p, rno-miR-200a-3p, rno-miR-290, rno-miR-30a-5p, rno-miR-30b-5p, rno-miR-30c-5p, rno-miR-30e-5p, rno-miR-34a-3p, rno-miR-34a-5p, rno-miR-382-5p, rno-miR-494-3p, rno-miR-99a-5p
